# UGAGAAU

Organism: Homo sapiens
Source: miEAA, miRBase Seed family mature

microRNAs (1):
hsa-miR-580-3p
